Organism: Homo sapiens
Source: ChEA3 tissue library, retina
Content: genes co-expressed with the factor in samples of this tissue

Co-expressed genes (300):
SLC35E3, CYB5R4, TMC2, HELB, NXNL2, ANKLE1, GOLGA2P11, LINC02898, FGF13, RP11-307A17.2, ANKRD20A19P, ALG11, CCDC30, APOL4, ERVW-1, FBXO24, TPM3P9, SHISAL2A, SCIMP, ACSM2A, XAF1, CCDC122, ZSCAN30, SRD5A1, TPH2,
ACSM2B, ABO, POTEC, PPP5D1P, CFAP69, AC073065.3, FBXO15, TCAF2, KCNMB1, LHFPL5, FIRRM, CYB5R5, ZNF571, PCDHA4, PPIAL4G, HYKK, TAC4, ORC4, MTRFR, IQCF3, REL, AC079753.4, FAM221A, IGFL2, C4orf36,
ZNF383, TMEM182, MX2, CTC-281F24.3, CPN2, ZNF506, MYLK3, MYORG, GYG2P1, CYP46A1, DNAH3, TOGARAM2, NFX1, GRIN2B, CCDC125, RP5-1000K24.2, C12orf76, ZNF670-ZNF695, ASB4, SUCLG2P4, HNRNPA1P54, TMEM212, PLA2G7, LRRC74B, TMEM236,
NECTIN4-AS1, ZNF675, PGBD2, RP11-153M7.3, KIR3DX1, GRAMD4P3, KLRD1, ZNF19, SPATA6L, VWA3B, CFAP54, SLC19A3, DYNAP, SHC4, AL023806.1, RP11-504P24.3, FCRL5, CORIN, ZNF519, SIGLEC8, RP11-159F24.2, GNRHR2, F2RL3, AL596220.1, CACNA1A,
SULT1B1, CHST12, ZKSCAN3, CFAP251, GPR82, OLA1P3, B4GALNT2, MGAT4C, TTC34, FAM47E, ASTN2, ATP10B, TMEM213, AC004980.9, SPTLC3, KCNV1, VNN3P, CACNB4, TNFRSF9, INO80C, FAM228B, RPL3L, WHAMMP2, GK5, EPPIN,
OR4A14P, OR7E94P, SHISA9, RP11-402K9.1, MS4A2, IKZF3, ITK, BTNL9, CYSLTR1, C2orf92, MORC4, TPTEP1, RP11-9J18.1, RP11-74M13.4, FRK, LINC00680, WTIP, REXO1L1P, GSTO2, SPC25, CCDC169, ASB3, SFT2D2, CMSS1, EFCAB5,
DELEC1, PNLIPRP1, RPS6KA5, MACC1, HHLA1, CCDC144A, TBC1D8B, SCML4, CFAP92, AC008072.1, C5AR2, PCDHB1, SLC11A1, RP11-551L14.4, ZBTB8B, LST1, ODF2L, GBP4, SLC9A4, ANKRD20A3P, AL138479.3, AKR1B15, CLEC4E, HTR3B, SLC14A2,
SKINT1L, EPB41L4A, ARHGAP15, WHAMMP3, CLLU1, KLHL6, HHLA2, FOXL2NB, OR7A5, ANKRD36BP2, WDPCP, UGT1A1, ZNF562, KCNJ15, MTND5P32, LIMS3, GABRP, L2HGDH, CIBAR2, CDH26, GLIPR1L2, C2orf81, PTPRC, ADGRF1, KYNU,
SLFN12L, PARP15, HTN1, CFLAR, ABCC9, CECR7, FSIP2, RP11-536C10.3, KATNAL2, MS4A10, CHST6, MROH7, USHBP1, ZNF585B, AL356289.1, ATP9B, CD1A, ADAMTS4, SPN, LCLAT1, CRYBB2P1, HLA-L, ANXA13, DIPK2B, NAALADL2,
SIGLEC10, IL12RB1, RBM28, AP002962.1, IDO2, GALR1, ZC3H11D, ZNF556, FUT2, EFHC1, SCGB3A2, TRPV3, TLR10, LILRB4, KPNA5, RP11-526A4.1, KCTD19, FCGR2B, RHOH, CTD-3088G3.8, SPINK9, NOS1, HTN3, SPINK1, C4BPB,
TRPM8, LDHAL6CP, KCNJ6, NPAP1, TMPRSS11BNL, MUC3A, KIAA2012, MPV17L, RP11-749H20.3, HERC2P5, TCEANC2, KLHL33, WFDC11, ATP5F1AP10, OR11A1, MTND6P14, AL354828.1, HERC2P8, ZNF471, CEACAM22P, FAM241A, GSTM2, MTCO3P17, PRDM7, MCOLN2,
ANKRD26P1, AP4S1, C10orf53, KRT26, C5AR1, ADAM32, HLA-DQA1, RGS13, AC008132.13, CASP10, RP11-455G16.1, APELA, ACKR2, CYP2B6, MYOM3, ZNF493, ACSF3, INKA2, NBPF9, EYA3, FAM169BP, NLRP8, ALPK1, XRCC2, PATE4

Transcription factor: KLF8 (KLF transcription factor 8)
